ZNF235 (zinc finger protein 235)
Homo sapiens, ChEA3 tissue library, colon

Content: genes co-expressed with the factor in samples of this tissue

Co-expressed genes (300):
RBM14-RBM4, PMS2P2, RPL37AP1, SUPT20HL2, AC037459.4, RP11-541E12.1, HIGD2B, ZNF324B, SDR42E2, ZNF528, U91328.2, SPMAP2L, EIF4BP9, HAPLN2, RP11-195F19.5, RAP2CP1, RFESD, ADRB2, TEC, ABHD17AP6, CORO6, CIMIP2B, ADHFE1, NKAPL, PROCA1,
RP11-211N8.3, RP11-97C18.1, SHF, HNRNPA1P36, STYXL1, MTERF2, CYB5D2, RP11-174O3.3, DEMA1, STAG3L1, RP1-313L4.4, WDR86, NLRP14, UBE2F-SCLY, FAR2P3, FMC1, RP11-209A2.1, RP11-290H9.2, RP11-211G3.2, FRG2C, KANSL1L, CTD-2135J3.4, ZNF570, RIBC2, KCTD7,
FDXACB1, SNAP47, RP11-846F4.6, NHEJ1, AC069368.3, C5orf34, PANK2, SPMIP6, FHL5, C16orf86, RP11-729L2.2, KCNAB3, C9orf43, CCDC142, TMUB2, ZNF248, HOXA2, ZNF595, ZBED8L, NTMT1, YPEL4, MROH8, NGF, RUFY1, METTL1,
RELL1, ZNF343, AC009487.6, LIN37, CETN3, LNP1, H2BC20P, PRR3, ABHD5, SYN3, FHL3, TMEM216, SLC25A41, MRPL55, NUDT13, PABPC5, AC129778.2, PDHX, PIAS3, LINC02693, CTD-3092A11.1, LIMS3, TMEM17, CMC4, BEX4,
UST, EP400P1, ZBED8, SH3BGR, ELP6, WDR74, HNRNPKP4, CTD-2006C1.13, NIPSNAP3B, ITGB1BP2, QRICH1, ZNF540, CCNH, OSER1, DOLPP1, TMEM239, RP11-452D2.2, MTHFR, CCDC163, C2orf42, ZBTB16, MKKS, HPF1, EXTL1, ZKSCAN8P1,
CHUK, DENND6A, HELQ, ZNF821, CLHC1, RP11-89K11.1, TPTE2P5, ETV2, CTD-2554C21.1, DNAAF19, COL8A2, HES1, ANAPC15, CCDC71, IL23A, NUDT18, HSPB7, ZNF566, GASK1A, TMEM60, FAM76A, COQ10B, MTND4P17, ATP6V0CP2, TMEM200B,
AC139712.1, RSRC2, RAB4B-EGLN2, PMS2P1, BCL7B, GS1-69O6.1, AC137527.2, MTHFD2P2, RP11-118G23.4, RP11-481K16.2, RP11-529A4.10, RP1-73A14.2, RP11-810F22.1, RP11-586K12.5, FAM90A21P, RP11-107P7.2, AC009161.1, TRMT112P5, RP11-478L17.1, TSPY23P, RP3-377O6.2, RPL37P21, CLUHP2, RCC2P2, CTD-2537L20.1,
RP11-406A20.5, RP11-536P16.8, RP11-598F17.2, RP3-380C13.2, RP1-197J16.2, RP3-433G13.1, AC006335.10, TAAR7P, RP11-1437A8.7, RP11-23E10.7, RP11-561G1.3, GS1-115M3.4, RP13-177J6.1, RP13-177J6.2, RP6-166C19.22, AC007274.2, LINC03052, RBMY3AP, RP11-473E1.1, OR5J7P, H2ACP1, RP13-146A14.1, RP4-655L22.5, RP11-241N4.2, AP000457.2,
CTC-258N23.3, GU182354.5, AB019438.66, AC004866.1, AC005042.1, AC005176.1, AC005176.3, AC006133.3, AC006499.9, AC007274.5, AC007322.5, AC008622.1, AC008641.1, AC009121.1, AC010154.2, AC010518.3, AC011380.1, AC012363.1, AC015818.6, AC016734.1, AC018902.1, AC022210.1, AC023274.4, AC026449.1, AC055866.1,
AC063956.1, AC063956.2, AC069157.1, AC069499.1, AC073130.2, AC097463.2, AC098784.1, AC104581.1, AC105009.1, AC137675.1, AF196972.10, AL049872.1, AL135842.1, AL138751.1, AL158839.1, AL162426.1, AL356135.1, AP000350.8, AP001888.1, BTG4P1, CDY12P, CDY13P, CDY15P, CDY8P, CH17-184J24.2,
CH17-184J24.3, CH17-184J24.4, CH17-184J24.5, CH17-220P3.1, CH17-220P3.2, CH17-220P3.3, CH17-223I5.7, CR759815.1, CR847794.1, CT476828.1, CT476828.10, CT476828.12, CT476828.13, CT476828.14, CT476828.15, CT476828.16, CT476828.17, CT476828.18, CT476828.19, CT476828.2, CT476828.23, CT476828.24, CT476828.25, CT476828.3, CT476828.4,
CT476828.6, CT476828.7, CT476828.8, CT476828.9, CTA-125H2.3, CTD-2057D4.2, CTD-2151L9.2, CTD-2194M22.1, CTD-2526L21.2, CTD-3093M3.1, CYP3A137P, CYP3A54P, DEFB105B, DEFB113, DNAJC19P2, FAM90A22, GNG5P1, GPM6BP1, GPM6BP2, GPM6BP3, GU182338.2, GU182339.6, GU182343.5, GU182351.11, GU182354.3
